Relations of Homo sapiens MIR15B in curated interaction databases, through Pathway Commons

MIR15B interacts with ADARB1 (BioGRID) [PMID 28431233]; AIMP1 (BioGRID) [PMID 28431233]; APOBEC3B (BioGRID) [PMID 28431233]; AQR (BioGRID) [PMID 28431233]; ATF1 (BioGRID) [PMID 28431233]; ATXN2L (BioGRID) [PMID 28431233]; C1QBP (BioGRID) [PMID 28431233]; CELF1 (BioGRID) [PMID 28431233]; CPSF1 (BioGRID) [PMID 28431233]; CSTF3 (BioGRID) [PMID 28431233]; DARS1 (BioGRID) [PMID 28431233]; DCP1A (BioGRID) [PMID 28431233]; DCP1B (BioGRID) [PMID 28431233]; DCP2 (BioGRID) [PMID 28431233]; DDX1 (BioGRID) [PMID 28431233]; DDX21 (BioGRID) [PMID 28431233]; DDX3X (BioGRID) [PMID 28431233]; DDX3Y (BioGRID) [PMID 28431233]; DHX36 (BioGRID) [PMID 28431233]; DHX37 (BioGRID) [PMID 28431233]; EDC3 (BioGRID) [PMID 28431233]; EDC4 (BioGRID) [PMID 28431233]; EIF2AK2 (BioGRID) [PMID 28431233]; EPRS1 (BioGRID) [PMID 28431233]; ERAL1 (BioGRID) [PMID 28431233].
MIR15B interacts with ESRP1 (BioGRID) [PMID 28431233]; FAM98A (BioGRID) [PMID 28431233]; FIP1L1 (BioGRID) [PMID 28431233]; FUS (BioGRID) [PMID 28431233]; G3BP2 (BioGRID) [PMID 28431233]; HNRNPA0 (BioGRID) [PMID 28431233]; HNRNPA1 (BioGRID) [PMID 28431233]; HNRNPA2B1 (BioGRID) [PMID 28431233]; HNRNPA3 (BioGRID) [PMID 28431233]; HNRNPF (BioGRID) [PMID 28431233]; HNRNPH1 (BioGRID) [PMID 28431233]; HNRNPH2 (BioGRID) [PMID 28431233]; HNRNPH3 (BioGRID) [PMID 28431233]; HNRNPK (BioGRID) [PMID 28431233]; HNRNPL (BioGRID) [PMID 28431233]; HNRNPM (BioGRID) [PMID 28431233]; HNRNPR (BioGRID) [PMID 28431233]; IARS1 (BioGRID) [PMID 28431233]; IGF2BP1 (BioGRID) [PMID 28431233]; IGF2BP2 (BioGRID) [PMID 28431233]; IGF2BP3 (BioGRID) [PMID 28431233]; KARS1 (BioGRID) [PMID 28431233]; KNOP1 (BioGRID) [PMID 28431233]; LARP7 (BioGRID) [PMID 28431233]; LARS1 (BioGRID) [PMID 28431233].
MIR15B interacts with LIN28A (BioGRID) [PMID 28431233]; LRPPRC (BioGRID) [PMID 28431233]; MARS1 (BioGRID) [PMID 28431233]; MATR3 (BioGRID) [PMID 28431233]; MSI1 (BioGRID) [PMID 28431233]; MSI2 (BioGRID) [PMID 28431233]; NOL6 (BioGRID) [PMID 28431233]; NONO (BioGRID) [PMID 28431233]; NUDT21 (BioGRID) [PMID 28431233]; NUFIP2 (BioGRID) [PMID 28431233]; PATL1 (BioGRID) [PMID 28431233]; PDCD11 (BioGRID) [PMID 28431233]; PLOD1 (BioGRID) [PMID 28431233]; PRMT1 (BioGRID) [PMID 28431233]; PTBP1 (BioGRID) [PMID 28431233]; PTBP3 (BioGRID) [PMID 28431233]; PUF60 (BioGRID) [PMID 28431233]; PUM1 (BioGRID) [PMID 28431233]; PURA (BioGRID) [PMID 28431233]; QARS1 (BioGRID) [PMID 28431233]; RARS1 (BioGRID) [PMID 28431233]; RBFOX2 (BioGRID) [PMID 28431233]; RBM12B (BioGRID) [PMID 28431233]; RBM14 (BioGRID) [PMID 28431233]; RBM14-RBM4 (BioGRID) [PMID 28431233].
MIR15B interacts with RBM4 (BioGRID) [PMID 28431233]; RBM45 (BioGRID) [PMID 28431233]; RBMS2 (BioGRID) [PMID 28431233]; RTCA (BioGRID) [PMID 28431233]; RTCB (BioGRID) [PMID 28431233]; SF3A1 (BioGRID) [PMID 28431233]; SF3B1 (BioGRID) [PMID 28431233]; SF3B2 (BioGRID) [PMID 28431233]; SF3B3 (BioGRID) [PMID 28431233]; SF3B4 (BioGRID) [PMID 28431233]; SFPQ (BioGRID) [PMID 28431233]; SPOUT1 (BioGRID) [PMID 28431233]; STRBP (BioGRID) [PMID 28431233]; SUGP2 (BioGRID) [PMID 28431233]; SYMPK (BioGRID) [PMID 28431233]; SYNCRIP (BioGRID) [PMID 28431233]; TAF15 (BioGRID) [PMID 28431233]; TENT2 (BioGRID) [PMID 28431233]; TRA2A (BioGRID) [PMID 28431233]; TRA2B (BioGRID) [PMID 28431233]; U2SURP (BioGRID) [PMID 28431233]; UPF1 (BioGRID) [PMID 28431233]; USP36 (BioGRID) [PMID 28431233]; UTP20 (BioGRID) [PMID 28431233]; YBX1 (BioGRID) [PMID 28431233].
MIR15B interacts with YBX2 (BioGRID) [PMID 28431233]; YBX3 (BioGRID) [PMID 28431233]; ZFR (BioGRID) [PMID 28431233]; ZNF346 (BioGRID) [PMID 28431233].